Gene set: MIR4765
Species: Homo sapiens
Database: MSigDB 2026.2.Hs, miRDB microRNA targets
Description: Genes predicted to be targets of miRBase v22 microRNA hsa-miR-4765 in miRDB v6.0 with MirTarget v4 prediction scores > 80 (high confidence targets).
Publication: PMID 31504780

Members (52):
- CCDC28A-AS1 (CCDC28A antisense RNA 1)
- TMPRSS11D (transmembrane serine protease 11D)
- SFRP1 (secreted frizzled related protein 1)
- SOX6 (SRY-box transcription factor 6)
- ANKH (ANKH inorganic pyrophosphate transport regulator)
- ZNF346 (zinc finger protein 346)
- STS (steroid sulfatase)
- MEGF11 (multiple EGF like domains 11)
- KALRN (kalirin RhoGEF kinase)
- ESYT3 (extended synaptotagmin 3)
- RUMY4 (RUMY family member 4)
- FOXK2 (forkhead box K2)
- STRN (striatin)
- FOXP1 (forkhead box P1)
- LIN28B (lin-28 RNA binding posttranscriptional regulator B)
- PHIP (PHIP subunit of CUL4-Ring ligase complex)
- TEC (tec protein tyrosine kinase)
- RUMY2 (RUMY family member 2)
- AIF1L (allograft inflammatory factor 1 like)
- C1QL3 (complement C1q like 3)
- PTGIS (prostaglandin I2 synthase)
- GSG1L (GSG1 like)
- HNRNPR (heterogeneous nuclear ribonucleoprotein R)
- TTC17 (tetratricopeptide repeat domain 17)
- SGCG (sarcoglycan gamma)
- PYROXD1 (pyridine nucleotide-disulphide oxidoreductase domain 1)
- SLC1A6 (solute carrier family 1 member 6)
- ELN (elastin)
- ZZZ3 (zinc finger ZZ-type containing 3)
- TTLL2 (tubulin tyrosine ligase like 2)
- RFX3 (regulatory factor X3)
- VNN2 (vanin 2)
- WDFY3 (WD repeat and FYVE domain containing 3)
- CCSER1 (coiled-coil serine rich protein 1)
- TCF3 (transcription factor 3)
- HOMER1 (homer scaffold protein 1)
- DIS3 (DIS3 exosome endoribonuclease and 3'-5' exoribonuclease)
- CYP7B1 (cytochrome P450 family 7 subfamily B member 1)
- CNR1 (cannabinoid receptor 1)
- GPATCH2 (G-patch domain containing 2)
- POPDC2 (popeye domain cAMP effector 2)
- SNX6 (sorting nexin 6)
- ZNF239 (zinc finger protein 239)
- PRKAR1A (protein kinase cAMP-dependent type I regulatory subunit alpha)
- KDM4C (lysine demethylase 4C)
- CLTRN (collectrin, amino acid transport regulator)
- ITGA8 (integrin subunit alpha 8)
- PHKA1 (phosphorylase kinase regulatory subunit alpha 1)
- KCNJ6 (potassium inwardly rectifying channel subfamily J member 6)
- RUMY1 (regulator of UNG2 and MKLN1 interacting yippee protein 1)
- ACAT1 (acetyl-CoA acetyltransferase 1)
- RUMY3 (RUMY family member 3)
